Gene list: PRMT2
Species: Homo sapiens
Database: Harmonizome dataset Pathway Commons Protein-Protein Interactions
Description: protein arginine methyltransferase 2.  (NCBI Entrez Gene Database, 3275)
Link: http://www.ncbi.nlm.nih.gov/gene/3275
Set type: interacting protein
Association: protein-protein associations from low-throughput or high-throughput protein-protein interaction data
Measurement: association by data aggregation

Genes (29):
- AKR1B1 (aldo-keto reductase family 1 member B)
- BAG6 (BAG cochaperone 6)
- CPSF7 (cleavage and polyadenylation specific factor 7)
- DMRTB1 (DMRT like family B with proline rich C-terminal 1)
- E2F1 (E2F transcription factor 1)
- ESR1 (estrogen receptor 1)
- ESR2 (estrogen receptor 2)
- FIP1L1 (factor interacting with PAPOLA and CPSF1)
- HNRNPA1 (heterogeneous nuclear ribonucleoprotein A1)
- HNRNPK (heterogeneous nuclear ribonucleoprotein K)
- HNRNPUL1 (heterogeneous nuclear ribonucleoprotein U like 1)
- HTT (huntingtin)
- NCOA1 (nuclear receptor coactivator 1)
- NCOA6 (nuclear receptor coactivator 6)
- NPM1 (nucleophosmin 1)
- PGR (progesterone receptor)
- PPARA (peroxisome proliferator activated receptor alpha)
- PPARG (peroxisome proliferator activated receptor gamma)
- PRRC2A (proline rich coiled-coil 2A)
- PSMB3 (proteasome 20S subunit beta 3)
- RARA (retinoic acid receptor alpha)
- RB1 (RB transcriptional corepressor 1)
- RIPK2 (receptor interacting serine/threonine kinase 2)
- RXRA (retinoid X receptor alpha)
- SCARB1 (scavenger receptor class B member 1)
- SPAG8 (sperm associated antigen 8)
- TAF1 (TATA-box binding protein associated factor 1)
- THRB (thyroid hormone receptor beta)
- UBC (ubiquitin C)
